# clathrin binding

Organism: Mus musculus
Source: Gene Ontology annotations
Aspect: molecular function
Evidence codes: IBA biological aspect of ancestor; IDA direct assay; IEA electronic annotation; ISO sequence orthology; ISS sequence or structural similarity; NAS non-traceable author statement

Binding to a clathrin heavy or light chain, the main components of the coat of coated vesicles and coated pits, and which also occurs in synaptic vesicles.

Genes annotated directly (21):
- Dnajc6 (DnaJ heat shock protein family (Hsp40) member C6): enables, ISS; IBA
- Tom1l1 (target of myb1-like 1 (chicken)): enables, IBA; IEA; ISO
- Ap2b1 (adaptor-related protein complex 2, beta 1 subunit): enables, IEA; ISO; IBA
- Hip1r (huntingtin interacting protein 1 related): enables, IDA (occurs in brain) PMID:11564758; IEA; ISO
- Tom1l2 (target of myb1-like 2 (chicken)): enables, IBA; ISO
- Clba1 (clathrin binding box of aftiphilin containing 1): enables, IEA; IBA
- Smap1 (small ArfGAP 1): enables, IDA PMID:15659652
- Lrrk2 (leucine-rich repeat kinase 2): enables, IEA; ISO
- Aftph (aftiphilin): enables, IEA; IBA; ISO
- Cd2ap (CD2-associated protein): enables, IDA (occurs in nuclear envelope lumen) PMID:26546360
- Ncald (neurocalcin delta): enables, IEA; ISO
- Ap1b1 (adaptor protein complex AP-1, beta 1 subunit): enables, IEA
- Ldlrap1 (low density lipoprotein receptor adaptor protein 1): enables, ISS; IEA; ISO; ISO PMID:12221107
- Hip1 (huntingtin interacting protein 1): enables, IEA; ISO; ISO PMID:11577110
- Ap4b1 (adaptor-related protein complex AP-4, beta 1): enables, IEA
- Clint1 (clathrin interactor 1): enables, IBA; ISO
- Dab2 (disabled 2, mitogen-responsive phosphoprotein): enables, IDA PMID:12234931
- Tom1 (target of myb1 trafficking protein): enables, IBA; IEA; ISO
- Snap91 (synaptosomal-associated protein 91): enables, IEA; ISO
- Pik3c2a (phosphatidylinositol-4-phosphate 3-kinase catalytic subunit type 2 alpha): enables, ISS; ISO
- Picalm (phosphatidylinositol binding clathrin assembly protein): enables, IEA; ISS; ISO

Genes annotated directly: enables, ISO; IEA (6):
- Syt4 (synaptotagmin IV)
- Dnm1l (dynamin 1-like)
- Trpc5 (transient receptor potential cation channel, subfamily C, member 5)
- Syt5 (synaptotagmin V)
- Sclt1 (sodium channel and clathrin linker 1)
- Syt1 (synaptotagmin I)

Genes annotated directly: enables, ISO (8):
- Arrb1 (arrestin, beta 1)
- Bcl2l1 (BCL2-like 1)
- Ccdc158 (coiled-coil domain containing 158)
- Syt3 (synaptotagmin III)
- Syt6 (synaptotagmin VI)
- Syt7 (synaptotagmin VII)
- Syt8 (synaptotagmin VIII)
- Trpc6 (transient receptor potential cation channel, subfamily C, member 6)

Genes annotated directly: enables, IBA (5):
Enthd1 Epn1 Epn2 Epn3 Gak

Complexes and other annotated entities (10):
- AP-2 Adaptor complex, alpha1 variant: enables, NAS PMID:15941406
- AP-2 Adaptor complex, alpha2 variant: enables, NAS PMID:15941406
- Endothelial AP-1 Adaptor complex, sigma1a variant: enables, NAS PMID:25387275
- Neuronal AP-3 Adaptor complex, sigma3a variant: enables, NAS PMID:9545220
- Neuronal AP-3 Adaptor complex, sigma3b variant: enables, NAS PMID:9545220
- Ubiquitous AP-1 Adaptor complex, sigma1a variant: enables, NAS PMID:25387275
- Ubiquitous AP-1 Adaptor complex, sigma1b variant: enables, NAS PMID:25387275
- Ubiquitous AP-1 Adaptor complex, sigma1c variant: enables, NAS PMID:25387275
- Ubiquitous AP-3 Adaptor complex, sigma3a variant: enables, NAS PMID:9545220
- Ubiquitous AP-3 Adaptor complex, sigma3b variant: enables, NAS PMID:9545220

Further genes annotated to more specific terms (11):
Plk2 Cltc Lrp1 Cltb Cemip Caly Gpr107 Lmbrd1 Nsg1 Clta Nsg2

Identifier: GO:0030276
Parent terms: is a protein binding
Child terms with annotated genes: clathrin heavy chain binding (11); clathrin light chain binding (6)
